vasculitis
Homo sapiens, DISEASES (Jensen lab), knowledge channel; confidence from 1 to 5

A vascular disease that is characterized by inflammation of the blood vessels.

Identifier: DOID:865
Synonyms: Angiitides; Angiitis; Vasculitides
Parent terms: is a vascular disease
Child terms with annotated genes: Behcet's disease (3); Kawasaki disease (1); Arteritis (3); Systemic Vasculitis (4)

Genes annotated directly (4):
- SAA1 (serum amyloid A1): confidence 3, AmyCo | confidence 4, AmyCo
- HLA-B (major histocompatibility complex, class I, B): confidence 5, MedlinePlus
- SAA2 (serum amyloid A2): confidence 3, AmyCo | confidence 4, AmyCo
- ADA2 (adenosine deaminase 2): confidence 5, MedlinePlus

Further genes annotated to more specific terms (2):
- HLA-DPB1 (major histocompatibility complex, class II, DP beta 1)
- ITPKC (inositol-trisphosphate 3-kinase C)
